preinitiation
Homo sapiens, Harmonizome dataset GeneRIF Biological Term Annotations

Set type: biological term
Association: gene-biological term associations from literature-supported statements describing functions of genes
Measurement: association by literature curation

Genes (32):
ANK1, CBX5, CREBBP, CSNK2A1, DR1, DRAP1, EIF1, EIF1AX, EIF2S1, EIF3A, EIF3C, EIF3J, EIF5, EP300, GTF2B, GTF2F1, H3-4, KMT2A, KMT2D, NFIC, NUFIP1, POLR1B, POLR2A, POLR2M, SCARB1,
TAF1C, TAF1D, TAF3, TAF7, TCEA1, TICRR, UBTF
